# USF1 (upstream transcription factor 1)

Organism: Homo sapiens
Source: ChEA3 tissue library, ovary
Content: genes co-expressed with the factor in samples of this tissue

Co-expressed genes (300):
SETP9, ATAD3B, ITGB3BP, PTGDR2, LA16C-60G3.8, POMGNT1, UAP1L1, RP11-687F6.4, AC006116.22, TRBV5-2, MTND1P29, H2AC6, CTD-2593A12.4, RP11-271C24.3, PTMAP6, RP11-351I21.7, PPEF2, SYT14P1, RP3-437C15.1, RP11-795H16.2, AC004945.1, RP11-420H19.2, RP11-457K10.2, LTV1P1, RP5-1198O20.5,
OR5AP2, RDH8, PLEKHJ1, CTD-2013N17.1, KLB, CRELD2, RPL22P11, FAM90A22, NANOGP1, NUP85, TRBVA, C19orf25, RP11-989E6.11, ST13P20, GFAP, H1-5, HSP90AB7P, SDCBPP1, NRSN1, SP1, HMGB3P27, P3H1, RP11-334E6.2, TYRO3P, ALG1L6P,
H2AC20, KLHDC3, RETREG2, ACMSD, KLHL38, AC006427.2, EML2, RP11-185N2.1, GOLGA2P3Y, BANF2, NMNAT1P5, H4C11, ING5, ZRSR2P1, NDUFB1, PHB2, TMEM170A, SNX25P1, HSPD1P9, MTND5P28, DPPA2P4, RPL19P18, CLTA, HLA-A, SMIM8,
HSPE1P10, DNAJC17, AC005086.3, OR2A2, H2AC7, AC073264.10, CYB5R5, RP11-23J18.1, RP11-2H8.4, RPL23AP81, MTX2, GSDMD, ZNF354B, PTPRZ1, H2AC18, ZBED5, RP11-535M15.2, AC005822.1, ELOA3BP, AMER3, RPS6P2, RP11-346M5.1, PDLIM1P4, H2AC21, RP11-357G3.2,
H3C8, PCDHGB6, PLLP, H4C4, CPQ, NAT8, H4C14, SNX17, TIE1, PVRIG, SPR, HLA-T, ENPP7P10, RPL5P14, NDUFB7, GIPC1, CDRT15P1, CTD-2012J19.1, H2BC9, RP11-894J14.5, RNF5P1, PPP1R3C, H3C15, H3C14, H2AC13,
KCNE3, TRMT2A, SPATA6L, H1-3, H3C7, TMEM132D, LPIN1, SMG5, CTB-159G17.4, AP004289.1, RP11-211A18.2, TSPAN4, SELENOH, FMO8P, MTND1P9, YIPF4, H2BC21, ZNF121, RP11-609L3.2, MTND2P18, ARHGAP42P4, UBE2Q2P10, DDX49, PLEKHG5, TOR3A,
H2BC4, TMEM106B, COA5, WRAP73, PPP4C, RP1-34B20.21, P2RY8, CCNL2, RP11-196I18.3, MTCH1, RP11-266K4.1, SACK1A, H4C5, PMF1, RP11-668G10.2, MTCYBP10, OSBPL10, NADK, H2BC8, MAP1S, RTEL1-TNFRSF6B, SFI1, RP11-690C23.5, H4C16, PLEKHF1,
LBX2, DTD2, SEPHS1P1, AC005251.3, RETREG3, AC012314.1, AC012314.2, AC012314.3, AC012314.4, AC012314.5, AC012314.6, DVL1, BBS5, ZNF37BP, ACAP1, BCAP31P1, CRMP1, H3C13, RP11-434D12.1, LYRM4, H2BC10, H4C8, PAXIP1, NTF6G, ITGA2B,
HELB, RP11-46A10.6, NOPCHAP1, BTLA, DCAF15, H2AC8, SLC35H1, ZNF736, IRF3, ZNF266, CAPS, FAM53A, NPHP1, CIAO3, FAM184A, RP11-395E19.4, TUBGCP2, NIBAN2, SALL1, STMN4, PHKA1P1, PLCG2, NLRP8, LRRN4CL, MTND2P33,
CT476828.20, KLHDC2, PLEKHM2, TRMT1, KLHL24, CCDC24, LILRA5, SLC35E3, TIA1, PTK7, TBC1D8, SPG7, COQ4, TNFRSF25, RIMBP3, CORO1B, MTND2P19, ADCY9, FBXW5, ENG, RP11-1217F2.17, MTND2P4, CTAGE9, ARFGAP1, PRDM16,
AL513122.2, UBXN6, MTND1P24, FRG2, CT476828.21, CT476828.5, GOLPH3L, QTRT1, KCNJ5-AS1, MTCYBP15, HGS, TESK1, MAD1L1, MTND6P16, ZNF43, UQCRFS1, ECSCR, CTAG1B, RRP1, VASP, ANKLE2, C1orf159, RP11-59E19.3, AP4S1, EIF4A2,
AC079753.4, ALG14, RP11-68D16.2, ZNF608, CCNT2P1, H2BC15, MTND3P22, ZNF335, PRPS1P1, THAP3, SMIM31, TNIP2, NOSIP, MTCYBP29, NAIF1, G0S2, MPTX1, ZNF574, ANAPC5, BRF1, PABPC1P8, PDE12, MRPL54, MCOLN1, FSCN2
